HP_VASCULITIS_IN_THE_SKIN
Homo sapiens, MSigDB 2026.2.Hs, Human Phenotype Ontology

Vasculitis in the skin. A type of vasculitis (inflammation of blood vessel walls) that affects skeletal muscle tissue. []

Exact source: HP:0200029

Members (11):
- FCGR2B (Fc gamma receptor IIb)
- TREX1 (three prime repair exonuclease 1)
- DNASE1 (deoxyribonuclease 1)
- SYK (spleen associated tyrosine kinase)
- FCGR2A (Fc gamma receptor IIa)
- PGM3 (phosphoglucomutase 3)
- HCK (HCK proto-oncogene, Src family tyrosine kinase)
- C1QB (complement C1q B chain)
- TBK1 (TANK binding kinase 1)
- ARPC1B (actin related protein 2/3 complex subunit 1B)
- IL12RB1 (interleukin 12 receptor subunit beta 1)
